Organism: Homo sapiens
Source: CellMarker 2.0
Tissue: Undefined
Condition: normal

Marker genes (31):
- TDRD1 (tudor domain containing 1): company (PMID )
- DDX4 (DEAD-box helicase 4): reported as VASA; company (PMID )
- DAZL (deleted in azoospermia like): reported as DAZL1; company (PMID )
- PIWIL4 (piwi like RNA-mediated gene silencing 4): company (PMID )
- FABP9 (fatty acid binding protein 9): company (PMID )
- RBMY1A1 (RNA binding motif protein Y-linked family 1 member A1): reported as RBM; company (PMID )
- PIWIL2 (piwi like RNA-mediated gene silencing 2): company (PMID )
- SCARA5 (scavenger receptor class A member 5): company (PMID )
- ZAR1 (zygote arrest 1): company (PMID )
- TRA-1-60(R): company (PMID )
- TRA-1-81: company (PMID )
- TFAP2C (transcription factor AP-2 gamma): company (PMID )
- TEX11 (testis expressed 11): company (PMID )
- KLF17 (KLF transcription factor 17): company (PMID )
- PIWIL1 (piwi like RNA-mediated gene silencing 1): company (PMID )
- M2A: company (PMID )
- GP90-MC301: company (PMID )
- MAGE-A4: company (PMID )
- Musashi-1: company (PMID )
- TDRKH (tudor and KH domain containing): company (PMID )
- TEX19 (testis expressed 19): company (PMID )
- EGFR (epidermal growth factor receptor): company (PMID )
- ESGP: company (PMID )
- PRDM1 (PR/SET domain 1): company (PMID )
- POU5F1 (POU class 5 homeobox 1): company (PMID )
- TEX101 (testis expressed 101): company (PMID )
- TESMIN (testis expressed metallothionein like protein): company (PMID )
- NR6A1 (nuclear receptor subfamily 6 group A member 1): company (PMID )
- MEA1 (male-enhanced antigen 1): company (PMID )
- KIT (KIT proto-oncogene, receptor tyrosine kinase): reported as CD117; company (PMID )
- GAPDH2: company (PMID )

Cell type: Germ cell, Undefined
Cell Ontology: CL:0000586
